Disease: distal arthrogryposis type 1A
Species: Danio rerio
Database: Alliance of Genome Resources disease annotations
Description: A distal arthrogryposis type 1 that has material basis in heterozygous mutation in the TPM2 gene on chromosome 9p13.3.
Identifier: DOID:0111597
Synonyms: DA1A
Parent terms: is a autosomal dominant disease; is a distal arthrogryposis type 1
Evidence codes: IEA electronic annotation; TAS traceable author statement

Associated genes (2):
- mylpfa (myosin light chain, phosphorylatable, fast skeletal muscle a): implicated, TAS (oz30) PMID:32707087; TAS (oz43) PMID:32707087
- tpm2 (tropomyosin 2 (beta)): implicated via orthology, IEA based on TPM2 (Hsa)
